# Ullrich congenital muscular dystrophy 1C

Organism: Rattus norvegicus
Source: Rat Genome Database disease ontology annotations
Evidence codes: ISO sequence orthology

An Ullrich congenital muscular dystrophy characterized by generalized muscle weakness and striking hypermobility of distal joints in conjunction with variable contractures of more proximal joints and normal intelligence that has material basis in homozygous or heterozygous mutation in the COL6A3 gene on chromosome 2q37.

Genes annotated directly (1):
- Col6a3 (collagen type VI alpha 3 chain): ISO from OMIM; ISO from ClinVar PMID:20976770

Identifier: DOID:0060943
Synonyms: UCMD1C
Parent terms: is a Ullrich congenital muscular dystrophy
